Organism: Dictyostelium discoideum
Source: Gene Ontology annotations
Aspect: molecular function
Evidence codes: IEA electronic annotation; ISS sequence or structural similarity

Genes annotated directly (1):
- malA (NADP malic enzyme): enables, IEA; ISS

GO term: malate dehydrogenase (decarboxylating) (NADP+) activity
Catalysis of the reaction: (S)-malate + NADP+ = pyruvate + CO2 + NADPH.
Identifier: GO:0004473
Parent terms: is a malic enzyme activity; is a oxidoreductase activity, acting on the CH-OH group of donors, NAD or NADP as acceptor
